# early endosome

Organism: Homo sapiens
Source: Harmonizome dataset COMPARTMENTS Curated Protein Localization Evidence Scores
Set type: cellular component
Association: protein-cellular component associations by integrating evidence from manual literature curation
Measurement: association by literature curation

A membrane-bounded organelle that receives incoming material from primary endocytic vesicles that have been generated by clathrin-dependent and clathrin-independent endocytosis; vesicles fuse with the early endosome to deliver cargo for sorting into recycling or degradation pathways. (Gene Ontology, GO_0005769)

Genes (190):
RUFY1, ZFYVE16, CLN3, SNX17, SNX16, SNX13, SNX12, ZFYVE9, PRDX3, ATP11B, DNER, ECPAS, EPHB1, STEAP2, RNF11, PTPN1, CLIP3, WDFY1, ACKR1, GPER1, RBSN, ARF6, LDLRAD4, VCAM1, SNX27,
SNX6, ATP9A, TICAM2, VPS4B, MAP2K2, MAP2K1, CYTIP, LDLRAP1, SNX3, SNX1, SNX5, SNX4, SNX8, PML, TSG101, EHD1, ALS2, MARCHF1, MARCHF8, JMJD7-PLA2G4B, ANKRD27, CD1E, CLCN3, VIPAS39, PIKFYVE,
ZFYVE28, STX6, UVRAG, NISCH, RAB21, RABGAP1L, KIAA0319, PARM1, SGK3, RAB14, PMEPA1, RAPGEF1, SLC11A2, TOM1, MAPK3, VPS16, MAPK1, RUBCN, RAB5A, CHMP1A, STAMBP, CFTR, SLC9A6, KIF16B, KDR,
HFE, USP10, RAB31, ADRB1, VPS33A, EPHA3, TF, TRAK1, AP1AR, PTP4A2, RIN3, PLEKHF2, EEA1, LMTK2, HPS6, RAP1A, LDLR, PTP4A1, RPS6KC1, USP8, PTPN23, APPL1, WASHC2C, OCRL, MGRN1,
TMEM165, RABEP1, PHETA2, PHETA1, RAB22A, DIAPH2, CXCR4, PCSK9, PLA2G4B, WASHC1, ANKFY1, JMJD7, HGS, KCNQ1, RAB38, CD207, RAB32, RAB11FIP5, MMGT1, FIG4, B2M, SORT1, NTRK1, MTMR4, FCGR1A,
FCGR1BP, SORL1, CD4, MVB12B, WASHC2A, CNTNAP2, MYO1B, WASH6P, EPHA4, CD8B, LAMP5, MLC1, HLA-E, HLA-C, WASH4P, ECE1, APOB, APOE, LLGL1, LNPEP, APOC2, APOC3, NOX1, RUSC1, TMEM163,
WLS, VAMP8, SYNDIG1, APOA4, VAC14, HLA-B, APOA2, NF2, HLA-A, APOA1, HLA-G, HLA-F, KCTD7, HSPD1, NRP1, SIAH2, SIAH1, VPS18, UTS2R, LRP6, SAMD9L, PI4K2A, MIB2, DERL2, ST8SIA2,
TMEM184A, EQTN, NUMB, GJA1, ANXA2, ATP6V0D1, VPS41, ATP6V0D2, NIPA2, NIPA1, FZD5, RND2, HLA-DQB2, AQP2, DERL1
